lymphocyte differentiation
Xenopus laevis, Gene Ontology annotations

The process in which a relatively unspecialized precursor cell acquires specialized features of a lymphocyte. A lymphocyte is a leukocyte commonly found in the blood and lymph that has the characteristics of a large nucleus, a neutral staining cytoplasm, and prominent heterochromatin.

Identifier: GO:0030098
Synonyms: lymphocyte cell differentiation; lymphocytic blood cell differentiation
Parent terms: is a lymphocyte activation; is a mononuclear cell differentiation
Child terms with annotated genes: natural killer cell differentiation (1); B cell differentiation (4); T cell differentiation (5)
Aspect: biological process
Evidence codes: IEA electronic annotation

Genes annotated directly (2):
- relb.L (v-rel avian reticuloendotheliosis viral oncogene homolog B L homeolog): acts upstream of or within, IEA
- relb.S (v-rel avian reticuloendotheliosis viral oncogene homolog B S homeolog): acts upstream of or within, IEA

Further genes annotated to more specific terms (5):
batf.L, rabl3.S, rag1.L, rag1.S, rag2.S
